# folate:monoatomic anion antiporter activity

Organism: Rattus norvegicus
Source: Gene Ontology annotations
Aspect: molecular function
Evidence codes: IDA direct assay; IEA electronic annotation; ISO sequence orthology

Enables the transfer of a solute or solutes from one side of a membrane to the other according to the reaction: Folate derivative (out) + anion (in) = folate derivative (in) + anion (out). The Reduced Folate Carrier (RCF(SLC19A1) acts by an antiport mechanism. RCF carries several folate derivatives: MTX, PMX, ratitrexed, pralatrexate, 5-methyl THF, and 5-formyl THF.

Genes annotated directly (1):
- Slc19a1 (solute carrier family 19 member 1): enables, IDA PMID:11600421; IEA; ISO

Identifier: GO:0008518
Parent terms: is a monoatomic anion transmembrane transporter activity; is a folic acid transmembrane transporter activity; is a antiporter activity
